GO term: regulation of appetite
Species: Canis lupus familiaris
Database: Gene Ontology annotations
Description: Any process which modulates appetite, the desire or physical craving for food.
Identifier: GO:0032098
Parent terms: is a regulation of biological quality; part of response to nutrient levels
Child terms with annotated genes: negative regulation of appetite (11); positive regulation of appetite (2)
Aspect: biological process
Evidence codes: IEA electronic annotation; ISS sequence or structural similarity

Genes annotated directly (5):
- SCT (secretin): involved in, IEA; ISS
- HTR2C (5-hydroxytryptamine receptor 2C): involved in, IEA; ISS
- AGRP (agouti related neuropeptide): involved in, IEA
- POMC (proopiomelanocortin): involved in, IEA
- HTR4 (5-hydroxytryptamine receptor 4): involved in, IEA

Further genes annotated to more specific terms (12):
- GDF15 (growth differentiation factor 15)
- BBS4 (Bardet-Biedl syndrome 4)
- MC4R (melanocortin 4 receptor)
- GHRL (ghrelin and obestatin prepropeptide)
- PPARA (peroxisome proliferator activated receptor alpha)
- LEP (leptin)
- NENF (neudesin neurotrophic factor)
- BBS2 (Bardet-Biedl syndrome 2)
- ADCY3 (adenylate cyclase 3)
- MKKS (MKKS centrosomal shuttling protein)
- GPR45 (G protein-coupled receptor 45)
- CARTPT (CART prepropeptide)
